COLO783
Homo sapiens, Harmonizome dataset CCLE Cell Line Gene Mutation Profiles

Set type: cell line
Association: gene-cell line associations by mutation of gene in cell line
Measurement: gene mutation by hybrid capture sequencing

Genes (136):
PGR, UNC13C, FMN2, FLNC, MYC, MAP3K19, CHD1, AKAP12, GRIN2A, VEGFC, ADGRG4, TTN, TP53, ACACA, PRKD2, RECQL4, PAX3, CHRNA3, CACNB2, MYBL2, NR1H2, BCL3, RPS6KA5, ELF4, PDE4DIP,
AKAP9, NFIA, CIT, TRPS1, COPS5, DNAH8, CXCL12, TGFB2, GRIA3, RBL1, F8, MYH11, CTNNB1, MERTK, EPHA6, ATRX, EIF4E, ECM1, MTCL1, BCL10, PAXIP1, SLC22A15, ROS1, DICER1, EML4,
KMT2C, CREB3L2, SPTAN1, CAMK2B, RASGRF1, CHD8, GUCY2F, HNF1A, RIPK4, NFATC1, ALPK2, RPS6KL1, ASPH, PDGFRA, CARD11, LRP1B, CASK, TLR7, CRYBG1, AKT2, PRKG1, ILK, NIPBL, TLK2, HIPK2,
MYO3A, MAP3K1, SORL1, GUCY2C, ADAMTS20, MAPKAPK3, INSRR, TRPM6, CLTCL1, ADAM17, MAP3K14, DPYD, KDM6A, UNC79, PEAK1, POU2AF1, PPP3CA, CDK8, PRDM16, BRAF, NCAM1, KALRN, ADAM10, JAK1, BMPR1B,
CTBP2, ERCC3, TMEM123, FLI1, PSEN2, WNK3, APBB1IP, GNRH1, DEK, GRB2, CDKN1B, TEC, PCM1, TTBK1, EPHA1, DCLK2, CDKN2A, CDK11B, ITGAV, MAML3, SCRIB, RAPGEF2, MYH1, HIF1A, THBS3,
PAK1, PIK3C2G, CXCR2, ETV1, TAOK3, PRKDC, ADAM28, BLK, CIITA, ERBB2, CNTN6
